microRNA set: WP1272 selenium
Species: Mus musculus
Database: miEAA, miRWalk Pathways mature

microRNAs (8):
mmu-miR-17-5p, mmu-miR-9-5p, mmu-miR-758-3p, mmu-miR-124-3p, mmu-miR-181a-5p, mmu-let-7b-5p, mmu-miR-7b-5p, mmu-miR-26a-5p
